Organism: Homo sapiens
Source: CellMarker 2.0
Tissue: Brain
Condition: normal

Marker genes (1):
- S100A10 (S100 calcium binding protein A10): review (PMID 31288837)

Cell type: A2 astrocyte, Brain
Papers: An update on reactive astrocytes in chronic pain. Journal of neuroinflammation 2019 (PMID 31288837)
